# UTP-C complex

Organism: Rattus norvegicus
Source: Gene Ontology annotations
Aspect: cellular component
Evidence codes: IBA biological aspect of ancestor

A protein complex that forms a subcomplex of the 90S preribosome. In S. cerevisiae, it is composed of Rrp7p, Utp22p, Ckb1p, Cka1p, Ckb2p and Cka2p.

Genes annotated directly (2):
- Nol6 (nucleolar protein 6): part of, IBA
- Rrp7a (ribosomal RNA processing 7 homolog A): part of, IBA

Identifier: GO:0034456
Synonyms: Rrp7p-containing subcomplex of 90S preribosome
Parent terms: is a nuclear protein-containing complex; part of nucleolus; part of 90S preribosome
